Organism: Drosophila melanogaster
Source: Alliance of Genome Resources curated wild-type expression

Genes expressed here (11):
- bun (bunched): (second instar larval stage, in situ reporter) PMID:20056890; (first instar larval stage, in situ reporter) PMID:20056890; 1 more
- EcR (Ecdysone receptor): (prepupal stage, protein expression) PMID:8324824
- RNaseZ (Ribonuclease Z): (prepupal stage, in situ reporter) PMID:23867108
- Krn (Keren): (wandering third instar larval stage, RNA in situ) PMID:19141677
- Ret (Ret oncogene): (embryonic stage 12, RNA in situ) PMID:11158593; (embryonic stage 15, RNA in situ) PMID:11158593; 5 more
- spi (spitz): (wandering third instar larval stage, RNA in situ) PMID:19141677; (wandering third instar larval stage, in situ reporter) PMID:19141677
- heca (headcase): (third instar larval stage, in situ reporter) PMID:8575315
- Itgbn (Integrin betanu subunit): (larval stage, protein expression) PMID:8076521
- Myo31DF (Myosin 31DF): (wandering third instar larval stage, in situ reporter) PMID:19141677
- esg (escargot): (prepupal stage P4(ii), in situ reporter) PMID:19141677; (pupal stage P5, in situ reporter) PMID:19141677; 17 more
- Delta (delta): (second instar larval stage, immunohistochemistry) PMID:20056890; (third instar larval stage, immunohistochemistry) PMID:20056890

Further genes annotated to more specific terms (1):
Su(H)

Structure: midgut imaginal island
A cluster consisting of adult midgut precursor cells and peripheral cells found adjacent to the basement membrane of the larval midgut. These clusters are scattered throughout the larval midgut. They form by division of adult midgut precursor cells during larval stages. The first division is asymmetrical, producing a peripheral cell, which extends its processes around the adult midgut precursor cells (Mathur et al., 2010).
Identifier: FBbt:00001837
Parent terms: is a larval imaginal tissue; part of embryonic/larval midgut
Child terms with annotated genes: peripheral cell (1)
